GO term: double-strand break repair via classical nonhomologous end joining
Species: Mus musculus
Database: Gene Ontology annotations
Description: An instance of double-strand break repair via nonhomologous end joining that requires a number of factors important for V(D)J recombination, including the KU70/80 heterodimer (KU), XRCC4, ligase IV, and DNA-PKcs in mammals. It does not produce translocations (as opposed to the alternative nonhomologous end joining).
Identifier: GO:0097680
Synonyms: canonical nonhomologous end joining
Parent terms: is a double-strand break repair via nonhomologous end joining
Aspect: biological process
Evidence codes: IBA biological aspect of ancestor; IDA direct assay; IEA electronic annotation; IMP mutant phenotype; ISO sequence orthology; ISS sequence or structural similarity

Genes annotated directly (11):
- Ercc8 (excision repaiross-complementing rodent repair deficiency, complementation group 8): involved in, ISS; IEA; ISO
- Rnf168 (ring finger protein 168): acts upstream of or within, ISO | involved in, ISO
- Lig4 (ligase IV, DNA, ATP-dependent): involved in, IEA; ISO
- Uvrag (UV radiation resistance associated gene): involved in, IEA; ISO
- Xrcc6 (X-ray repair cross complementing 6): involved in, ISO
- Ercc6 (excision repair cross-complementing rodent repair deficiency, complementation group 6): involved in, ISS; IEA; ISO
- Trp53bp1 (transformation related protein 53 binding protein 1): involved in, IBA; IEA; ISO
- Bend2 (BEN domain containing 2): acts upstream of or within, IMP PMID:35613276
- Zbtb7a (zinc finger and BTB domain containing 7a): involved in, IDA PMID:26446488
- Topbp1 (topoisomerase (DNA) II binding protein 1): involved in, ISS; IEA; ISO
- Ercc6l2 (excision repair cross-complementing rodent repair deficiency, complementation group 6 like 2): involved in, IDA PMID:32355287; IEA; ISO
